Organism: Homo sapiens
Source: Gene Ontology annotations
Aspect: biological process
Evidence codes: IMP mutant phenotype; ISS sequence or structural similarity

Genes annotated directly (2):
- DCTN1 (dynactin subunit 1): involved in, IMP PMID:18364389
- SLC18A3 (solute carrier family 18 member A3): involved in, ISS

Further genes annotated to more specific terms (1):
AGRN

GO term: positive regulation of neuromuscular junction development
Any process that activates or increases the frequency, rate or extent of neuromuscular junction development.
Identifier: GO:1904398
Synonyms: positive regulation of neuromuscular junction organization; up regulation of neuromuscular junction development; up regulation of neuromuscular junction organization; up-regulation of neuromuscular junction development; up-regulation of neuromuscular junction organization; upregulation of neuromuscular junction development
Parent terms: is a positive regulation of cellular component organization; is a regulation of neuromuscular junction development
Regulates: positively regulates neuromuscular junction development
Child terms with annotated genes: positive regulation of synaptic assembly at neuromuscular junction (1)
